Transcription factor: THAP5 (THAP domain containing 5)
Species: Homo sapiens
Database: ChEA3 tissue library, cervix
Content: genes co-expressed with the factor in samples of this tissue

Co-expressed genes (300):
RAB33B, CCNC, FMR1, GPALPP1, GPATCH2, DR1, SLC30A7, ZCCHC4, RAB2B, ZNF397, BAG4, BROX, SRGAP2B, STAG2, PIGX, AC006509.7, CNR2, SYT14, PARD6B, RAB12, MARVELD2, ADD2, FAABTP, MARVELD3, TRIM72,
PGBD4, TCEANC2, RNASEH2B, RAB3B, CNKSR2, KBTBD7, FAM76A, TTC39C, CCNDBP1, CEP41, RIPPLY3, ZNF320, SCUBE1, RP1-34L19.1, PPM1N, GDPGP1, ZNF652, AC074141.3, TLK1, MIA2, CACNA1A, PLCE1, NMD3, SLC4A1, GBP1P1,
AGBL2, BCL10, MIXL1, KB-1980E6.2, EMX2, ALG14, LRRC19, SLC41A2, PCNX2, SKA1, ZNF285, EFR3B, MMACHC, FAM161A, KLHL33, PCDHB1, PPIAL4G, PPARA, KLLN, MIGA1, CEBPZOS, AP005901.1, GPLD1, FAM110D, AICDA,
LRAT, SYCP3, AL354828.1, SLC15A1, FCGR2A, ZNF284, ZNF268, DCLRE1C, LRRC37A, RP11-93O17.2, RP11-503N18.5, MIX23, SLITRK1, CDC42SE1, FGF8, CNDP1, LIN52, MTHFD2P1, HMGN1P14, HCAR1, RP5-994D16.11, ICA1L, ZSWIM1, GPR35, SLC60A2P1,
FAM178B, DPPA4, MIR9-1HG, C9orf78, RP11-628J14.1, DAAM1, TCEANC, LGI1, ZNF578, RP11-345J4.3, IL1RAPL1, PCDH9, ZNF75A, SLC25A48, FAM234B, UBTFL11, CDKL1, ZNF546, ZNF66, SPATA4, GNPTAB, SERAC1, FGF18, ZNF333, LMO3,
ELAVL3, RND1, PSG2, PPIL6, ASGR1, RSRC1, DPP6, GABBR2, LINC03042, RHD, AMER3, HINT3, SULT1A1, KIN, ADNP, TMEM33, HNF1B, ATP8A2, CACNA1E, MDGA2, TOX4, HP, MPZL3, OPRK1, RBBP5,
DAW1, KCTD18, RAD51C, ZNF570, RP11-154D6.2, TLCD2, CTC1, PAFAH2, EMCN, SLC23A3, ABC7-42418200C9.1, ZNF483, RP11-451G4.2, PAN3, PDE11A, PM20D2, LYPD4, NIFKP4, RP11-473P24.2, CELF5, TMEM68, PIAS2, CELF4, RP11-325O24.5, SHOX,
NOVA1, ZNF610, SANBR, AC008686.1, HNRNPA1P54, C16orf54, SIAE, RPS2P45, AC083899.1, ANKS4B, THAP6, ZNF419, LLNLF-187D8.1, TRIM59, CRX, TMC5, GCM1, C2orf68, RND2, IFT20, RPS3AP46, SCRG1, ZNF70, RP11-355I22.8, ME2,
MS4A10, SLC35G5, SNRPD1, FBXO48, MEMO1, KCNMB4, KAT7, RBFOX3, LANCL3, CFAP251, RP11-354K4.1, RHOXF2B, LRRC74B, PTGIR, SLC3A1, RP3-477M7.6, CD180, RPL39P33, MIR1915HG, AC091493.1, MYO3B, ZNG1C, PAX5, TBR1, SLC26A4,
ENPP1, LRRC4C, FOXB1, ZDHHC15, CTD-2062F14.2, AC004386.4, GRIA4, U2AF1L4, SFTPB, ISCUP1, MRPS5P3, AJ239318.1, FRG2GP, POLR3KP1, RP1-253B10.2, RP11-450H5.3, RP11-494I9.1, RP4-813F11.3, OSTM1, HYLS1, RP11-111M22.2, ASH2LP1, RBMY2HP, RBMY2UP, RP11-1E11.2,
RPL21P38, ZNF286B, COX6B1P7, CTD-2351A8.1, MTND4P2, RPS29P13, RP11-787P24.2, RP11-490D19.11, DOK2, BTBD7P1, MTND1P24, FBXL17, ADCY9, OR4C7P, OR4K11P, FAM124A, BNIP3P36, ELL2P3, KRTAP19-6, MTND6P8, OR5B17, RBMY1J, RP11-109F19.1, RP11-802H3.1, AC114755.5,
RP11-629O19.1, ATP5MFP3, CTD-2269E23.4, FMO11P, RP11-703P11.1, USP32P1, H2AC2P, OR2T4, OR2T6, RP11-510D21.2, ZNF280B, TBL1YP1, MTND2P18, OR5J1P, RNASE12, RP11-505K1.1, AC079907.1, OR7E5P, OR8X1P, PPBPP1, RP1-276J11.3, RP11-453N3.7, RP11-757O6.7, RP11-962G15.2, RP11-98H4.1
